regulation of protein kinase activity (GO:0045859)
Caenorhabditis elegans, WormEnrichr library GO Biological Process 2018

Set type: genes annotated to a Gene Ontology biological process

Genes (15):
- cdc-48.3 (ATPase family protein 2 homolog)
- ckk-1 (Calcium/calmodulin-dependent protein kinase kinase)
- cnt-1 (ANK_REP_REGION domain-containing protein;Arf-GAP with coiled-coil, ANK repeat and PH domain-containing protein 2;Truncated cnt-1)
- daf-15 (Raptor N-terminal CASPase-like domain-containing protein)
- dnj-7 (J domain-containing protein)
- egg-4 (Inactive protein-tyrosine phosphatase egg-4)
- egg-5 (Inactive protein-tyrosine phosphatase egg-5)
- F25B5.5 (CDK5RAP1-like protein)
- F37A4.2 (PRKRIP1 family protein)
- icp-1 (Inner centromere protein ARK-binding domain-containing protein)
- inx-19 (Innexin-19)
- nsy-4 (Clc-like protein)
- tap-1 (TGF-beta-activated kinase 1 and MAP3K7-binding protein 1)
- tlk-1 (Protein kinase domain-containing protein;Serine/threonine-protein kinase tousled-like 1)
- wrm-1 (Armadillo repeat-containing protein wrm-1)
